Set: Guanylate-binding protein, N-terminal
Species: Homo sapiens
Database: Harmonizome dataset InterPro Predicted Protein Domain Annotations
Link: https://www.ebi.ac.uk/interpro/entry/IPR015894
Set type: protein domain
Association: protein-protein domain associations by sequence similarity to domain signatures
Measurement: association by computational motif search

Genes (11):
- ATL1 (atlastin GTPase 1)
- ATL2 (atlastin GTPase 2)
- ATL3 (atlastin GTPase 3)
- GBP1 (guanylate binding protein 1)
- GBP2 (guanylate binding protein 2)
- GBP3 (guanylate binding protein 3)
- GBP4 (guanylate binding protein 4)
- GBP5 (guanylate binding protein 5)
- GBP6 (guanylate binding protein family member 6)
- GBP7 (guanylate binding protein 7)
- RNF112 (ring finger protein 112)
